Structure: P9.aaa
Species: Caenorhabditis elegans
Database: WormBase anatomy annotations
Description: post-embryonic cell of pedigree P9.aaa
Identifier: WBbt:0007271
Parent terms: is a post-embryonic cell

Genes expressed here (2):
- mab-5 (Homeobox protein mab-5): WBPaper00001798
- pag-3 (Zinc finger protein GFI1 homolog pag-3): WBPaper00002800; WBPaper00005229
